Organism: Homo sapiens
Source: Enrichr library ENCODE TF ChIP-seq 2015
Set type: target genes near binding peaks of a transcription factor in ChIP experiments
Resource: http://genome.ucsc.edu/ENCODE/downloads.html

Genes (2681):
A1BG, AAGAB, AAK1, AAR2, AARS2, AASDH, AATF, ABCA17P, ABCB10, ABCC10, ABCC5, ABCF3, ABHD18, ABHD3, ABITRAM, ABLIM3, ABT1, ACAD10, ACAD11, ACAD9, ACBD5, ACBD6, ACCS, ACOT13, ACP2,
ACSL4, ACTL6B, ACTL8, ACTR2, ADAD1, ADAM17, ADAM5, ADAMTS4, ADAMTSL5, ADAR, ADAT1, ADAT2, ADCY10, ADGRG6, ADK, ADO, ADPRS, AEBP2, AFG2A, AFG3L2, AFMID, AGBL4, AGK, AGL, AGPAT2,
AGPS, AHCTF1, AHI1, AHI1-DT, AIFM1, AIP, AK2, AKAIN1, AKAP9, AKR1A1, AKR1C8, AKR1E2, ALDH1L2, ALDH5A1, ALDOA, ALDOC, ALG1, ALG10, ALG10B, ALG13, ALKBH2, ALKBH3, ALKBH7, AMACR, AMZ2P1,
ANAPC1, ANGPTL6, ANKMY2, ANKRD11, ANKRD12, ANKRD13C, ANKRD13C-DT, ANKRD18B, ANKRD18DP, ANKRD42, ANKRD45, ANKS4B, ANO6, ANO8, ANTXR2, ANXA2R, AOC1, AP1AR, AP2A2, AP3M1, AP3S2, AP4B1, APBA3, APBB3, API5,
APOBEC3B, AQR, ARB2A, ARF4, ARFGAP3, ARHGAP1, ARIH1, ARL1, ARL14EP, ARL2, ARL2-SNX15, ARL5A, ARL6IP1, ARL6IP6, ARL8B, ARMC1, ARMC3, ARMH1, ARPC1A, ARPP19, ASAH2B, ASB1, ASB13, ASPH, ASPM,
ASPSCR1, ASXL2, ATAD2, ATAD2B, ATF1, ATF7IP2, ATG101, ATG12, ATG4C, ATG5, ATG7, ATL3, ATM, ATP5IF1, ATP5MC1, ATP5MF, ATP5MF-PTCD1, ATP5MJ, ATP5PO, ATP6V1E1, ATP6V1G1, ATP8A2, ATR, AURKA, AURKAIP1,
AURKC, AZI2, B3GALT1, B3GALT4, B3GAT3, B3GLCT, B3GNT3, B4GALNT1, B4GALT1, BAG2, BAMBI, BATF2, BBLN, BBS10, BBS4, BBS5, BCAT2, BCKDHB, BCL2L10, BCL2L13, BCLAF1, BCRP2, BDNF-AS, BICDL1, BIRC3,
BLOC1S1, BLOC1S1-RDH5, BLOC1S4, BLOC1S6, BMS1, BMS1P4, BNIP1, BRAP, BRCA2, BRF2, BRK1, BRME1, BRMS1, BRMS1L, BSDC1, BTF3L4, BTG1, BTK, BUB1B, BUB3, C10orf88, C11orf68, C15orf61, C16orf46, C17orf75,
C18ORF21, C19orf44, C19orf48P, C1orf216, C1orf52, C20orf173, C2orf69, C3orf80, C4orf33, C4orf46, C6orf52, C6orf89, C8orf76, C9orf43, CA5BP1, CA6, CAB39L, CACYBP, CAD, CAGE1, CALB1, CALM2, CALR3, CAMK2D, CAMLG,
CAPN7, CAPNS1, CAPZA2, CARD8-AS1, CARNMT1, CASC3, CATSPERE, CATSPERG, CAV2, CBLL1, CBS, CBX1, CCAR1, CCDC148, CCDC152, CCDC163, CCDC167, CCDC174, CCDC180, CCDC22, CCDC25, CCDC28A, CCDC47, CCDC66, CCDC71L,
CCDC82, CCDC83, CCDC86, CCDC87, CCDC90B, CCNA2, CCNB1, CCNC, CCNI, CCNT1, CCPG1, CCR1, CCR10, CCT4, CCT5, CCT6B, CCT8, CCZ1B, CD2AP, CD302, CD320, CD46, CD55, CD58, CDADC1,
CDC123, CDC14A, CDC14B, CDC25B, CDC25C, CDC26, CDC27, CDC37L1, CDC40, CDC50A, CDC73, CDCA4, CDCA8, CDH1, CDH2, CDHR2, CDIN1, CDK12, CDK19, CDK20, CDK4, CDK5RAP1, CDK5RAP3, CDK7, CDKL2,
CDKL3, CDKN2AIP, CDKN3, CEBPZ, CELF1, CELF6, CENPC, CENPE, CENPF, CENPL, CENPN, CENPP, CENPS, CENPS-CORT, CENPU, CENPV, CENPW, CEP120, CEP135, CEP152, CEP164, CEP192, CEP290, CEP350, CEP44,
CEP57L1, CEP70, CEP83, CEP85, CERS5, CES4A, CFAP298, CFAP410, CFAP418, CFAP68, CGB1, CGB2, CHAC2, CHCHD2, CHCHD5, CHD1L, CHD9, CHEK2P2, CHMP3, CHSY1, CHURC1, CHURC1-FNTB, CIAO1, CIAO2A, CISD2,
CIT, CITED2, CKAP2L, CKAP5, CLASRP, CLCN2, CLCN7, CLIC2, CLIC4, CLN3, CLN5, CLSPN, CLTB, CLVS1, CMC1, CMC2, CMSS1, CNIH4, CNN1, CNOT1, CNOT10, CNST, CNTD1, COA1, COA3,
COA5, COA6, COASY, COG2, COG8, COIL, COMMD2, COMMD9, COP1, COPS2, COPS4, COPS7B, COPS8, COQ3, COQ5, COQ6, COQ8B, COX11, COX16, COX17, COX18, COX6A1, COX6C, COX7A2, COX8A,
CPAP, CPNE1, CPT2, CRADD, CRBN, CREB3L2, CREM, CRISP2, CRKL, CRLF3, CRTC3, CRYBG2, CRYZL1, CSDE1, CSNK1G3, CSRNP2, CSTF1, CSTF2T, CSTF3, CSTPP1, CT45A1, CT45A2, CT45A3, CT45A5, CT45A6,
CTBP1, CTBP1-DT, CTDSP2, CTH, CTHRC1, CTNNB1, CTPS1, CTSA, CUEDC2, CUL2, CUL4A, CWC15, CWC27, CYB561A3, CYB5B, CYB5R4, CYGB, CYP2U1, CYP39A1, CYP3A5, CYP4F3, CYP4V2, CYRIB, CYYR1, DARS1,
DARS2, DBNDD2, DCAF12L2, DCAF16, DCAF17, DCAF4L2, DCAF6, DCAF8, DCAKD, DCLRE1B, DCP1A, DCP1B, DCP2, DCPH1, DCTN1, DCUN1D5, DDHD1, DDHD2, DDX1, DDX11L2, DDX18, DDX19A, DDX20, DDX21, DDX3X,
DDX41, DDX46, DDX5, DDX51, DENND1B, DENND2C, DENR, DEPDC7, DEPTOR, DERL3, DET1, DFFA, DHTKD1, DHX35, DHX38, DHX40, DHX57, DHX8, DIS3L2, DISP1, DKFZp434L192, DLD, DLG5, DLST, DMAC2,
DMAC2L, DMAP1, DMTF1, DMXL1, DNAAF11, DNAH14, DNAJB14, DNAJB5, DNAJB9, DNAJC1, DNAJC10, DNAJC11, DNAJC16, DNAJC17, DNAJC18, DNAJC19, DNAJC2, DNAJC6, DNAJC7, DNAJC9, DNALI1, DNASE2B, DNM1, DNPH1, DONSON,
DOP1A, DPAGT1, DPH5, DPM3, DPP3, DPP8, DR1, DRAP1, DRD4, DRG2, DSC2, DSTYK, DTD1, DTNBP1, DTWD1, DTWD2, DUS4L, DUSP12, DUSP19, DUSP2, DUSP23, DUT, DYNC1I2, DYNC2I2, DYNLT1,
DYNLT2, DYNLT2B, DYRK3, E2F7, EARS2, EBAG9, EBNA1BP2, ECD, ECE2, ECH1, EDC3, EDC4, EDEM3, EEF1D, EEF2, EFCAB10, EFCAB13, EFCAB7, EFHC1, EHD1, EID1, EIF2A, EIF2AK4, EIF2B2, EIF2B3,
EIF2B4, EIF2B5, EIF2D, EIF3E, EIF3F, EIF3IP1, EIF3M, EIF4A2, EIF4E2, EIF4EBP2, EIF4EBP3, EIF4G2, EIPR1, ELK1, ELMOD2, ELMOD3, ELOC, ELOVL2, ELOVL6, ELP1, ELP2, ELP3, ELP4, ELP6, EMC7,
EME2, ENDOG, ENO1, ENO1-AS1, ENOPH1, ENOSF1, ENY2, EPCIP, EPCIP-AS1, EPS15L1, ERAS, ERCC4, ERCC5, ERCC6L, ERCC6L2, ERCC6L2-AS1, ERGIC3, ERI1, ERI2, ERLIN2, ERMARD, ERP44, ERRFI1, ESCO1, ESF1,
ESPL1, ETAA1, ETFA, ETFDH, ETNK1, EXD1, EXD2, EXD3, EXO5, EXOC2, EXOSC10, EXOSC3, EXOSC6, EZH1, F10, F11R, F2R, FA2H, FABP6, FADS1, FAF1, FAF2, FAHD1, FAM111A, FAM114A2,
FAM131A, FAM133B, FAM13A, FAM149B1, FAM161B, FAM168A, FAM193B, FAM218A, FAM225B, FAM227B, FAM32A, FAM3C, FAM47E, FAM50B, FAM76B, FANCB, FANCC, FANCD2, FANCI, FANCL, FASN, FASTKD4, FATE1, FBF1, FBN1,
FBN2, FBXO22, FBXO38, FBXO4, FBXO42, FBXO6, FBXW4, FBXW9, FDXACB1, FEM1B, FGD6, FH, FHIP1B, FITM2, FKBP15, FKTN, FLJ13224, FLJ25758, FLJ36000, FLVCR1, FLVCR1-DT, FLYWCH1, FMC1, FNBP1, FNDC3A,
FNIP1, FNIP2, FOS, FRA10AC1, FRG1BP, FRS2, FSAF1, FSCN1, FSIP2, FTO, FUT2BP, FUZ, FXN, FYTTD1, G3BP2, GAB3, GABPA, GABPB1, GADD45G, GALK2, GALNT11, GALNT4, GALNT5, GALNTL5, GAN,
GAPVD1, GAR1, GARS1, GAS2L3, GASK1A, GATC, GATD3, GCFC2, GCLC, GCSH, GDAP1, GDAP2, GDE1, GDF15, GEMIN5, GEMIN8P4, GET1, GFI1B, GFM1, GFM2, GFOD1, GGACT, GGCT, GHITM, GIN1,
GINS3, GLE1, GLG1, GLRA1, GLRA3, GMCL1, GMNN, GNAI3, GNAS-AS1, GNB1L, GNB4, GNG5, GNPAT, GNPDA1, GNPDA2, GNRHR2, GNS, GOLGA4, GOLIM4, GOLM2, GON4L, GOPC, GORAB, GOSR2, GOT1L1,
GOT2, GPATCH11, GPATCH2, GPATCH2L, GPATCH4, GPATCH8, GPR101, GPR15LG, GPR160, GPR180, GPR37, GPR78, GPRIN1, GPRIN2, GRN, GRPEL1, GRPEL2, GSTCD, GSTK1, GTF2H1, GTF2H3, GTF3C3, GTF3C5, GTPBP4, GTSF1,
GUF1, GUSB, GUSBP1, GUSBP4, GXYLT1, GYPA, GYPE, H1-6, H2AC11, H2AC19, H2AX, H2BC10, H2BC12, H2BC13, H2BC14, H2BC3, H2BC7, H2BC9, H3-3B, H3C1, H3C10, H3C12, H3C3, H3C6, H4C5,
HABP4, HACD3, HACE1, HADH, HAGH, HARS1, HARS2, HAUS2, HAUS4, HAUS5, HAUS7, HBB, HBBP1, HCG18, HCG25, HDAC1, HDHD5-AS1, HEATR1, HEATR5A, HEATR5B, HECA, HEMGN, HEMK2, HENMT1, HEXA,
HEXA-AS1, HIBADH, HIGD2A, HIGD2B, HILPDA, HINT3, HIRIP3, HMG20A, HMGB2, HMGN3, HMGXB3, HMOX2, HNRNPA1L2, HNRNPF, HNRNPH3, HNRNPUL2, HNRNPUL2-BSCL2, HOOK2, HPD, HPN, HPS4, HPS5, HRH1, HSD17B11, HSF5,
HSP90AA1, HSPA4L, HSPA5, HSPA9, HSPE1, HSPE1-MOB4, HTATIP2, HTR3A, HUS1B, HYAL3, HYMAI, IAH1, IARS1, ICAM1, ICE2, ID1, IDH2, IER5, IFNAR1, IFRD1, IFT122, IFT25, IFT46, IFT56, IFT70A,
IFTAP, IGBP1, IGHMBP2, IK, IL10RB, IL11, IL12A, IL40, IL4I1, IMPACT, INKA2, INO80C, INO80D, INO80E, INPP1, INPP5B, INTS1, INTS12, INTS14, INTS2, INTU, INVS, IPMK, IPO11, IPO13,
IPO4, IPPK, IRAG1-AS1, IRAK2, IRF9, ISG20, ISOC2, IST1, ISX, ITGB3BP, ITPK1, ITPKC, ITPR2, JADE1, JAG2, JAKMIP1, JMJD1C, JMJD8, JPX, JRKL, KARS1, KASH5, KAT2B, KAT7, KATNA1,
KATNBL1, KBTBD4, KBTBD7, KCNJ6, KCNK5, KCNN4, KCNQ5, KCTD16, KCTD5, KDM4A, KDM4D, KDM5A, KDM8, KHDRBS1, KIAA0319, KIAA0586, KIAA1143, KIF15, KIF20B, KIF22, KIF2A, KIF2C, KIF5B, KIF9-AS1, KIFAP3,
KLHDC3, KLHL12, KLHL17, KLHL20, KLHL24, KLHL27, KLHL28, KMT2A, KMT2E, KMT2E-AS1, KNL1, KNOP1, KNTC1, KRABD1, KRR1, KRT72, KRT8, KRTAP11-1, KRTAP12-2, KRTAP13-1, KRTAP19-4, KRTAP19-5, KRTAP19-6, KRTAP19-7, KRTAP20-4,
KRTAP23-1, KRTAP6-1, KRTAP6-2, KRTAP6-3, KTI12, KXD1, L2HGDH, LACTB2, LAGE3, LAMP1, LAMTOR1, LAMTOR4, LARGE2, LARP4, LAS1L, LCMT2, LDAH, LDHAL6B, LEKR1, LEMD2, LEO1, LGALS1, LGALS12, LHFPL5, LIAS,
LIN7B, LIN7C, LIN9, LINC00200, LINC00240, LINC00272, LINC00339, LINC00410, LINC00485, LINC00526, LINC01465, LINC01547, LINC02716, LINS1, LIPT1, LMAN2, LMBR1, LMBRD1, LMLN, LOC100128164, LOC100129387, LOC100129520, LOC100130557, LOC100130581, LOC100130691,
LOC100130992, LOC100131060, LOC100131067, LOC100131208, LOC100131564, LOC100132526, LOC100132774, LOC100133445, LOC100144597, LOC100190940, LOC100192426, LOC100270746, LOC100286844, LOC100287042, LOC100288069, LOC100288432, LOC100288842, LOC100289361, LOC100289495, LOC100302401, LOC100499177, LOC100499194, LOC100499227, LOC100499484, LOC100505536,
LOC100505676, LOC100505687, LOC100505715, LOC100505876, LOC100506023, LOC100506083, LOC100506233, LOC100506305, LOC100506757, LOC100506844, LOC100506866, LOC100506930, LOC100506963, LOC100507246, LOC100507250, LOC100507266, LOC100507373, LOC100507462, LOC100507495, LOC100507501, LOC100507564, LOC113230, LOC144486, LOC145783, LOC150197,
LOC150776, LOC152217, LOC202781, LOC253039, LOC254100, LOC256880, LOC257358, LOC283089, LOC283104, LOC283888, LOC284023, LOC284385, LOC284440, LOC284688, LOC284751, LOC284788, LOC284801, LOC285375, LOC285441, LOC285484, LOC285540, LOC286059, LOC338739, LOC338758, LOC347411,
LOC375190, LOC375196, LOC386758, LOC388796, LOC389458, LOC389705, LOC400456, LOC400643, LOC400680, LOC401074, LOC401980, LOC440600, LOC441666, LOC641367, LOC643650, LOC647979, LOC648691, LOC650226, LOC652276, LOC728066, LOC728752, LOC729013, LOC729852, LOC729911, LOC730091,
LOC81691, LONP2, LPIN1, LRATD2, LRIF1, LRIG2, LRP2, LRR1, LRRC23, LRRC28, LRRC34, LRRC40, LRRC49, LRRC4C, LRRC57, LRRC59, LRRC71, LRRC8B, LRRFIP2, LRRTM3, LSG1, LTA4H, LTN1, LTO1, LTV1,
LUC7L, LUC7L2, LURAP1, LY6D, LYPD4, LYPD6, LYRM7, LYSMD1, LYST, LYVE1, LZTFL1, LZTS3, MACF1, MACROD2, MAD1L1, MAD2L1, MAEA, MAGEC1, MAGEC2, MAGEC3, MAGOH, MAML3, MAN1A2, MAN2A1, MAN2B1,
MAN2C1, MANBA, MANBAL, MAP1B, MAP3K14, MAP3K5, MAP7, MAP7D2, MAPDA, MAPK14, MAPK6, MAPK8IP3, MAPKBP1, MAPRE2, MAPRE3, MARCHF3, MARCHF8, MARS1, MATCAP2, MAU2, MAX, MBD1, MBLAC2, MBTPS1, MBTPS2,
MC1R, MCCC1, MCFD2, MCUB, ME1, MEA1, MEAF6, MECR, MED14, MED15, MED22, MED23, MED25, MED27, MED4, MED6, MEF2A, MEPCE, METAP1D, METAP2, METTL1, METTL15, METTL18, METTL25, METTL2B,
METTL3, METTL5, METTL9, MFAP1, MFAP3, MFSD1, MFSD11, MGC72080, MICAL3, MICOS10, MICOS10-NBL1, MICU1, MICU2, MIF4GD, MINDY2, MINDY3, MIOS, MIR127, MIR1324, MIR17, MIR17HG, MIR181A2HG, MIR18A, MIR1914, MIR193A,
MIR19A, MIR19B1, MIR20A, MIR3124, MIR3175, MIR3189, MIR3190, MIR3191, MIR330, MIR3648-1, MIR3676, MIR3918, MIR4257, MIR4453, MIR4453HG, MIR4513, MIR4519, MIR4638, MIR4706, MIR4707, MIR4711, MIR589, MIR636, MIR92A1, MIS18BP1,
MITD1, MKNK1, MKNK2, MKRN2, MKS1, MLKL, MLXIP, MMAA, MNAT1, MORC3, MORN2, MOS, MOSPD2, MPC1, MPDU1, MPLKIP, MPP1, MPP2, MPZL3, MRNIP, MRPL16, MRPL20, MRPL21, MRPL22, MRPL3,
MRPL30, MRPL33, MRPL36, MRPL38, MRPL39, MRPL42, MRPL44, MRPL46, MRPL48, MRPL53, MRPL57, MRPS10, MRPS11, MRPS14, MRPS15, MRPS18A, MRPS2, MRPS21, MRPS24, MRPS26, MRPS27, MRPS30, MRPS31, MRPS33, MRPS34,
MRPS35, MRPS5, MRS2, MS4A3, MSH2, MST1P2, MTCH2, MTERF1, MTERF2, MTERF4, MTF1, MTF2, MTFR2, MTG2, MTHFD2, MTHFD2L, MTIF2, MTMR9, MTOR, MTR, MTRES1, MTREX, MTRF1L, MTX3, MVB12A,
MXI1, MYBL2, MYLK4, MYO19, MYO5A, MZT2B, NAA15, NAA80, NABP2, NAE1, NAGK, NANS, NAP1L5, NAPA, NAPG, NAXD, NCAPG, NCBP2, NCDN, NCOA3, NCOA4, NCOA6, NDC1, NDFIP2, NDUFA1,
NDUFA12, NDUFA2, NDUFA5, NDUFAB1, NDUFAF1, NDUFAF6, NDUFAF7, NDUFB3, NDUFB7, NDUFS3, NDUFS4, NDUFS5, NECAP2, NEDD1, NEK1, NEK2, NEK3, NET1, NFE2, NFE2L2, NFU1, NGLY1, NIBAN1, NIM1K, NIPAL1,
NIPSNAP3A, NKAP, NKAPP1, NKTR, NLE1, NME1, NME1-NME2, NME9, NMI, NMNAT1, NMT1, NOAZFP, NOC4L, NOD2, NOL11, NOL12, NOL7, NOL8, NOL9, NOM1, NOP10, NOSIP, NOX5, NPC1, NPRL3,
NR0B2, NR1H2, NR2C1, NRAS, NRBF2, NRROS, NRSN2, NSA2, NSL1, NSMCE2, NSUN5, NT5C, NTAN1, NUDC, NUDCD3, NUDT22, NUDT3, NUDT6, NUDT9, NUF2, NUP107, NUP133, NUP153, NUP35, NUP42,
NUP43, NUP54, NUP85, NUP98, NVL, NXF1, NXPE3, NXPH1, OAZ1, OBI1, OCIAD1, OGDHL, OGFOD1, OGFOD2, OIP5, OLA1, OMP, OPA1, OPHN1, OPRM1, OR10AD1, OR11L1, OR13G1, OR2AK2, OR2L13,
OR2T4, OR2V2, OR4K2, OR52B6, OR6K2, OR9A2, ORC1, ORC5, OSBPL8, OSTC, OTUD3, OTUD6B, OTUD7B, OTULIN, OXR1, OXSM, OXSR1, P2RY1, P4HA1, PACRGL, PADI4, PAGE1, PAIP2, PARK7, PARL,
PARP16, PARPBP, PASK, PAXBP1, PAXBP1-AS1, PBK, PBX3, PCBD2, PCBP2, PCCA, PCDH15, PCDHA13, PCDHA3, PCDHB3, PCID2, PCIF1, PCLAF, PCNA-AS1, PCYT1A, PDAP1, PDCD10, PDCD2, PDCD7, PDCL, PDE12,
PDE6A, PDE8A, PDF, PDP2, PDS5A, PDSS2, PEAK3, PECAM1, PER3, PEX1, PEX13, PEX14, PEX19, PEX2, PEX26, PEX3, PEX39, PEX6, PFDN4, PGAP2, PGAP3, PGBD2, PGBD4, PGGT1B, PGK1,
PGK2, PGPEP1, PHACTR4, PHAX, PHF20, PIERCE2, PIF1, PIGC, PIGF, PIGG, PIGH, PIGL, PIGP, PIGT, PIGV, PIGW, PIGY, PIH1D2, PIK3IP1, PILRB, PIP4P1, PIP4P2, PIP5K1A, PITHD1, PITPNC1,
PJVK, PKD1L2, PKD2L2, PKDREJ, PKIG, PKP4, PLA2G4A, PLAGL1, PLCB3, PLEK2, PLEKHA8P1, PLEKHM3, PLPBP, PLPP5, PLPP6, PLS1, PM20D1, PMPCB, PMS2, PMVK, PNKP, PNMA1, PNPLA4, PNPO, POC1B,
POC1B-GALNT4, POC5, POFUT3, POGK, POGZ, POLE2, POLE3, POLG2, POLR1H, POLR2G, POLR2J2, POLR2J3, POLR2K, POLR3B, POLR3E, POLR3G, POLR3K, POM121C, POP1, POT1, PPA1, PPA2, PPCS, PPIE, PPIG,
PPIH, PPIL1, PPIL4, PPM1G, PPM1H, PPOX, PPP1R14D, PPP1R16B, PPP2CA, PPP2CB, PPP2R3C, PPP3CC, PPP6C, PPT1, PPWD1, PQBP1, PRDM9, PRDX2, PRDX6, PRECSIT, PREP, PRICKLE1, PRIM1, PRKAR1B, PRKCSH,
PRKX, PRMT2, PRMT7, PROKR1, PRORP, PRORSD1P, PRP4K, PRPF18, PRPF3, PRPF38A, PRPF38B, PRPF4, PRPF40A, PRPF6, PRR11, PRR23C, PRRC2C, PRSS37, PSAT1, PSMA4, PSMA5, PSMA8, PSMB2, PSMB7, PSMC1,
PSMC5, PSMD12, PSMD14, PSMD5, PSMD9, PSMG4, PSTK, PTCD1, PTCD2, PTGR1, PTPN13, PTPN23, PTPRM, PTS, PUM1, PXMP4, PXT1, PYROXD2, QPRT, QTMAN, R3HCC1, RAB10, RAB11A, RAB14, RAB18,
RAB21, RAB30, RAB33B, RAB37, RAB39B, RAB3GAP2, RAB5IF, RABGGTB, RAC2, RAD50, RAD51C, RAD54B, RAD9B, RAET1G, RAF1, RALGPS1, RALY, RAMAC, RANBP1, RANBP10, RANBP17, RANBP3, RAP2B, RAPGEF6, RARS1,
RASAL2, RBAK, RBAK-RBAKDN, RBBP4, RBBP5, RBCK1, RBIS, RBM12, RBM12B, RBM14, RBM14-RBM4, RBM15, RBM17, RBM28, RBM34, RBM39, RBM4, RBM43, RBM45, RBM48, RBMX, RBSN, RC3H2, RCCD1, RCHY1,
RCN2, REDIC1, REEP4, RETREG3, RETSAT, REX1BD, REXO4, RFC1, RFC2, RFC3, RFC4, RFESD, RFK, RGCC, RGL1, RGS16, RGS2, RGS5, RHBDD1, RHBDD2, RIDA, RIF1, RILPL2, RINT1, RIOK1,
RLF, RMC1, RMDN1, RMDN3, RMND1, RMP64, RNASEL, RNF113A, RNF138, RNF141, RNF144A, RNF145, RNF149, RNF168, RNF182, RNF216P1, RNF43, RNF6, RNF7, RNFT1, RNPS1, RNU11, RNU4ATAC, ROCK1P1, ROPN1L,
RP9P, RPA2, RPAP1, RPF1, RPF2, RPH3A, RPL10L, RPL11, RPL15, RPL18, RPL22L1, RPL23A, RPL27, RPL27A, RPL29, RPL36, RPL36A, RPL36A-HNRNPH2, RPL37, RPL38, RPL39L, RPL5, RPL6, RPL7A, RPL7L1,
RPL9, RPP14, RPP25, RPP40, RPS15, RPS15A, RPS19, RPS2, RPS20, RPS24, RPS3A, RPSA, RPSA2, RPTOR, RPUSD2, RRM1, RRM2B, RRS1, RSAD1, RSBN1, RSF1, RSL24D1, RTEL1, RTEL1-TNFRSF6B, RTF1,
RTTN, RUBCN, RUFY2, RUSF1, RWDD1, S100PBP, S100Z, SACK1D, SAE1, SAMHD1, SAMTOR, SANBR, SAR1B, SAXO6, SBNO2, SCAF8, SCAI, SCAMP1, SCAMP3, SCAMP5, SCARB2, SCARNA2, SCG3, SCGN, SCLT1,
SCNM1, SCYL2, SDCBP, SDHAF1, SDHAP3, SDHD, SEC13, SEC14L1, SEC22B, SEC23IP, SEC24B, SEC62, SECISBP2L, SELENOH, SELENOI, SELENOK, SELENOT, SEM1, SEMA6C, SEPSECS, SEPTIN6, SEPTIN7P9, SERINC5, SERPINB1, SERPINH1,
SERPINI1, SERTAD1, SESN2, SETD1A, SETD7, SF3A3, SF3B5, SF3B6, SFPQ, SFSWAP, SFT2D1, SFT2D3, SFTPD, SGSM1, SH2B1, SH2D1B, SH3GL3, SHFL, SHPRH, SIDT2, SIKE1, SIRT1, SIRT5, SIRT6, SIX5,
SKA2, SKIC3, SKIC8, SKIDA1, SKINT1L, SLAMF6, SLC12A2-DT, SLC12A9, SLC19A2, SLC22A11, SLC23A1, SLC25A12, SLC25A13, SLC25A16, SLC25A19, SLC25A24, SLC25A27, SLC25A31, SLC25A32, SLC25A40, SLC25A45, SLC25A46, SLC25A5, SLC30A4, SLC30A5,
SLC31A1, SLC33A1, SLC35A3, SLC35F5, SLC38A1, SLC38A5, SLC39A11, SLC39A3, SLC39A6, SLC44A1, SLC45A2, SLC4A1, SLC60A2, SLC7A5, SLC7A5P1, SLC7A5P2, SLC7A6, SLC7A6OS, SLC9A2, SLC9A3-OT1, SLC9A8, SLC9B1, SLC9C2, SLCO4C1, SLEAR,
SLFN13, SLITRK1, SLTM, SLX9, SMARCD2, SMG7-AS1, SMG8, SMIM11, SMIM13, SMIM14, SMIM15, SMN1, SMN2, SMPD1, SMU1, SNAR-A1, SNAR-A10, SNAR-A11, SNAR-A12, SNAR-A13, SNAR-A14, SNAR-A2, SNAR-A3, SNAR-A4, SNAR-A5,
SNAR-A6, SNAR-A7, SNAR-A8, SNAR-A9, SNAR-B1, SNAR-B2, SNAR-C4, SNAR-G2, SNF8, SNHG1, SNHG11, SNHG12, SNHG15, SNHG20, SNHG32, SNHG7, SNHG8, SNIP1, SNORA61, SNORA70C, SNORD32A, SNORD42B, SNRNP200, SNRNP25, SNRNP27,
SNRPA1, SNRPB, SNRPB2, SNRPC, SNRPD1, SNRPE, SNRPN, SNX14, SNX16, SNX19, SNX5, SNX8, SOAT1, SOFU1, SORD, SOX30, SPATA17, SPATA21, SPATA24, SPCS2, SPDEF, SPDYA, SPESP1, SPG11, SPHK2,
SPINT1, SPIRE2, SPNS1, SPO11, SPOCD1, SPOP, SPRYD7, SREK1IP1, SRFBP1, SRP19, SRP9, SRPK1, SRRD, SRRM1, SRRM3, SRSF1, SRSF10, SRSF11, SRSF4, SRSF5, SRSF7, SS18L2, SSBP2, SSR3, ST3GAL3,
ST6GAL1, ST6GALNAC1, ST7, STAG3, STAG3L1, STAG3L2, STAG3L4, STAM, STAM2, STAMBP, STARD3NL, STEEP1, STIL, STK17A, STK26, STK38L, STMN3, STOM, STPG2, STRADA, STT3A, STUM, STX11, STX16, STX16-NPEPL1,
STX18, STXBP1, STXBP2, STXBP3, STXBP4, SUB1, SUGCT, SUMO1P1, SUPT3H, SUPT7L, SUSD3, SVOP, SWAP70, SWSAP1, SYCE2, SYN1, SYNJ1, SYP, SYPL1, SYS1, SYS1-DBNDD2, SYT10, SYVN1, TACO1, TAF12,
TAF1A, TAF1B, TAF1D, TAF3, TAMM41, TARS2, TARS3, TAS1R1, TASP1, TATDN2, TATDN3, TBC1D13, TBC1D14, TBC1D15, TBC1D19, TBC1D22B, TBC1D32, TBC1D7, TBC1D8, TBCB, TBCE, TBL1X, TBX6, TCAIM, TCEA1,
TCEANC2, TCERG1, TCF12, TCTN1, TDP2, TEF, TEFM, TEKT4P2, TENT2, TERB2, TERC, TERF2, TERF2IP, TESK2, TET1, TEX10, TEX11, TEX14, TFAP4, TFB2M, TFCP2, TFR2, TFRC, TGFBR2, TGM2,
TGS1, THADA, THAP1, THAP10, THAP5, THAP6, THAP8, THNSL1, THSD1P1, THUMPD1, TIA1, TIGD1, TIMM10, TIMM17B, TIMM29, TIMM8B, TIPARP, TIPARP-AS1, TIPRL, TK1, TKT, TLCD1, TLE3, TM2D3, TM9SF4,
TMBIM4, TMC7, TMCO1, TMEM101, TMEM106B, TMEM127, TMEM128, TMEM129, TMEM132A, TMEM135, TMEM138, TMEM14A, TMEM14C, TMEM161A, TMEM168, TMEM179, TMEM18, TMEM181, TMEM209, TMEM216, TMEM217, TMEM222, TMEM260, TMEM267, TMEM273,
TMEM39B, TMEM41A, TMEM41B, TMEM50B, TMEM59, TMEM68, TMEM69, TMEM87A, TMEM9B, TMOD3, TMPRSS9, TMTC3, TMX4, TNFRSF10A, TNFRSF10A-DT, TNFRSF21, TNPO3, TOGARAM1, TOMM20, TOMM22, TOMM5, TOMM70, TOP2A, TOR1A, TOR1AIP1,
TP53, TPH2, TPI1P2, TPK1, TPR, TPRKB, TRA2A, TRA2B, TRAF6, TRAM1, TRAP1, TRAPPC12, TRAPPC3, TRAPPC4, TRAPPC5, TREH, TRIAP1, TRIM35, TRIM37, TRIM38, TRIM4, TRIM44, TRIM52, TRIM56, TRIM58,
TRIM59, TRIM68, TRIP11, TRIP4, TRMO, TRMT1, TRMT10C, TRMT11, TRNAU1AP, TRNT1, TRPC2, TRPC7, TRPM7, TRPT1, TRPV2, TSEN2, TSFM, TSG101, TSLIG3B, TSNAXIP1, TSPEAR-AS1, TSPYL6, TSTD2, TTC14, TTC17,
TTC21B, TTC23L, TTC3, TTC31, TTC32, TTC33, TTC41P, TTLL4, TUBGCP3, TUBGCP4, TUBGCP5, TUFM, TUT1, TXLNA, TXNDC9, TXNRD1, TYMS, TYMSOS, TYW3, U2SURP, UAP1, UBA6, UBA6-DT, UBASH3A, UBE2B,
UBE2C, UBE2D2, UBE2D4, UBE2G2, UBE2L6, UBE2T, UBE2V2, UBE4A, UBE4B, UBFD1, UBLCP1, UBQLN1, UBXN4, UEVLD, UGGT1, UGT1A6, UIMC1, ULBP1, ULBP2, ULK4, UMPS, UNC13A, UNC13B, UNC13C, UNC45A,
UNC50, UNC5CL, UQCC1, UQCC2, UQCRC2, UQCRQ, URGCP, USP1, USP14, USP15, USP16, USP2, USP29, USP30, USP32, USP4, USP8, UTP11, UTP18, UTP3, UTP6, UXT, VAV1, VCF2, VDAC2,
VDAC3, VEZT, VGF, VIM, VIPR1, VMA12, VPS13B, VPS13C, VPS13D, VPS18, VPS25, VPS26C, VPS28, VPS29, VPS35L, VPS39, VPS45, VPS51, VSIG10, VSIG10L, VTA1, VTRNA1-2, VWDE, WARS1, WASF2,
WASF3, WASH7P, WASHC2EP, WASHC4, WASHC5, WDFY1, WDR11, WDR19, WDR20, WDR24, WDR25, WDR3, WDR31, WDR33, WDR36, WDR37, WDR48, WDR55, WDR62, WDR73, WDR76, WDR83, WDTC1, WTAP, XKR9,
XRCC5, XRRA1, XTBD1, XYLB, YAE1, YBX1, YEATS4, YIPF2, YIPF4, YIPF5, YJU2, YKT6, YME1L1, YOD1, YPEL1, YTHDF2, ZBED11, ZBED5, ZBED8L, ZBTB17, ZBTB25, ZBTB26, ZBTB3, ZBTB33, ZBTB45,
ZBTB6, ZC3H15, ZC3H7B, ZC3HAV1, ZC3HC1, ZCCHC12, ZCCHC4, ZCCHC8, ZCCHC9, ZDHHC24, ZER1, ZFAND4, ZFP36L1, ZFP64, ZFP69, ZFR, ZFYVE16, ZFYVE9, ZIK1, ZKSCAN1, ZKSCAN8, ZMAT1, ZMAT3, ZMPSTE24, ZMYM1,
ZMYM5, ZMYM6, ZMYND12, ZNF100, ZNF136, ZNF138, ZNF14, ZNF140, ZNF143, ZNF146, ZNF148, ZNF16, ZNF165, ZNF169, ZNF17, ZNF174, ZNF177, ZNF180, ZNF181, ZNF184, ZNF19, ZNF195, ZNF197, ZNF200, ZNF205,
ZNF211, ZNF212, ZNF215, ZNF22, ZNF221, ZNF223, ZNF229, ZNF23, ZNF230, ZNF234, ZNF235, ZNF24, ZNF25, ZNF253, ZNF264, ZNF271P, ZNF273, ZNF274, ZNF280C, ZNF282, ZNF284, ZNF3, ZNF300, ZNF300P1, ZNF302,
ZNF304, ZNF322, ZNF331, ZNF335, ZNF33B, ZNF34, ZNF346, ZNF35, ZNF350, ZNF354A, ZNF37A, ZNF37BP, ZNF391, ZNF394, ZNF397, ZNF408, ZNF416, ZNF417, ZNF418, ZNF426, ZNF43, ZNF44, ZNF440, ZNF449, ZNF461,
ZNF483, ZNF484, ZNF485, ZNF486, ZNF490, ZNF491, ZNF493, ZNF500, ZNF501, ZNF502, ZNF506, ZNF507, ZNF512, ZNF518A, ZNF528, ZNF540, ZNF542P, ZNF543, ZNF544, ZNF548, ZNF555, ZNF560, ZNF561, ZNF562, ZNF563,
ZNF565, ZNF566, ZNF568, ZNF569, ZNF570, ZNF572, ZNF573, ZNF577, ZNF578, ZNF579, ZNF582, ZNF585A, ZNF585B, ZNF586, ZNF589, ZNF594, ZNF610, ZNF614, ZNF615, ZNF620, ZNF621, ZNF622, ZNF627, ZNF628, ZNF630,
ZNF639, ZNF644, ZNF671, ZNF675, ZNF678, ZNF680, ZNF682, ZNF684, ZNF69, ZNF695, ZNF696, ZNF708, ZNF726, ZNF737, ZNF738, ZNF746, ZNF75D, ZNF76, ZNF763, ZNF767P, ZNF77, ZNF770, ZNF772, ZNF774, ZNF777,
ZNF780A, ZNF783, ZNF785, ZNF788P, ZNF791, ZNF8, ZNF805, ZNF815P, ZNF829, ZNF830, ZNF833P, ZNF843, ZNF846, ZNF850, ZNF875, ZNF90, ZNHIT2, ZNRD2, ZP3, ZSCAN12, ZSCAN12P1, ZSCAN2, ZSCAN20, ZSCAN21, ZSCAN23,
ZSCAN25, ZSCAN30, ZSCAN32, ZSWIM3, ZW10, ZYG11A

Gene list: CBX3 K562 hg19
